ZC3H8 (zinc finger CCCH-type containing 8) (part 2 of 3)
Homo sapiens, GTRD 20.06

Method: at least one ChIP-seq meta-cluster of the factor in the promoter, -1000 to +100 bp from the transcription start site

Bound genes, continued:
ENSG00000251003, ENSG00000251161, ENSG00000251357, ENSG00000251445, ENSG00000251518, ENSG00000251537, ENSG00000251550, ENSG00000253079, ENSG00000253105, ENSG00000253172, ENSG00000253242, ENSG00000253266, ENSG00000253346, ENSG00000253445, ENSG00000253603, ENSG00000253633, ENSG00000253669, ENSG00000253691, ENSG00000253771, ENSG00000253819, ENSG00000254042, ENSG00000254064, ENSG00000254275, ENSG00000254283, ENSG00000254607,
ENSG00000254680, ENSG00000254732, ENSG00000254762, ENSG00000254779, ENSG00000255007, ENSG00000255016, ENSG00000255139, ENSG00000255144, ENSG00000255198, ENSG00000255254, ENSG00000255267, ENSG00000255270, ENSG00000255309, ENSG00000255507, ENSG00000255508, ENSG00000255513, ENSG00000255663, ENSG00000255790, ENSG00000255823, ENSG00000255965, ENSG00000255966, ENSG00000256100, ENSG00000256164, ENSG00000256176, ENSG00000256206,
ENSG00000256377, ENSG00000256407, ENSG00000256514, ENSG00000256566, ENSG00000256826, ENSG00000256843, ENSG00000256861, ENSG00000256966, ENSG00000257052, ENSG00000257097, ENSG00000257129, ENSG00000257155, ENSG00000257433, ENSG00000257488, ENSG00000257489, ENSG00000257497, ENSG00000257531, ENSG00000257545, ENSG00000257570, ENSG00000257808, ENSG00000257921, ENSG00000258017, ENSG00000258086, ENSG00000258101, ENSG00000258230,
ENSG00000258253, ENSG00000258256, ENSG00000258290, ENSG00000258311, ENSG00000258325, ENSG00000258446, ENSG00000258465, ENSG00000258503, ENSG00000258529, ENSG00000258540, ENSG00000258568, ENSG00000258620, ENSG00000258623, ENSG00000258677, ENSG00000258957, ENSG00000258999, ENSG00000259088, ENSG00000259117, ENSG00000259130, ENSG00000259251, ENSG00000259354, ENSG00000259372, ENSG00000259467, ENSG00000259522, ENSG00000259564,
ENSG00000259589, ENSG00000259595, ENSG00000259635, ENSG00000259676, ENSG00000259678, ENSG00000259827, ENSG00000259943, ENSG00000260018, ENSG00000260101, ENSG00000260156, ENSG00000260170, ENSG00000260213, ENSG00000260233, ENSG00000260274, ENSG00000260285, ENSG00000260342, ENSG00000260345, ENSG00000260395, ENSG00000260404, ENSG00000260420, ENSG00000260450, ENSG00000260498, ENSG00000260519, ENSG00000260537, ENSG00000260572,
ENSG00000260641, ENSG00000260678, ENSG00000260729, ENSG00000260778, ENSG00000260795, ENSG00000260889, ENSG00000260899, ENSG00000260927, ENSG00000260971, ENSG00000261071, ENSG00000261215, ENSG00000261220, ENSG00000261227, ENSG00000261242, ENSG00000261395, ENSG00000261423, ENSG00000261459, ENSG00000261487, ENSG00000261553, ENSG00000261595, ENSG00000261717, ENSG00000261779, ENSG00000261832, ENSG00000261884, ENSG00000261886,
ENSG00000262099, ENSG00000262222, ENSG00000262302, ENSG00000262304, ENSG00000262526, ENSG00000262633, ENSG00000262660, ENSG00000262691, ENSG00000262728, ENSG00000262730, ENSG00000262879, ENSG00000263013, ENSG00000263020, ENSG00000263063, ENSG00000263307, ENSG00000263370, ENSG00000263585, ENSG00000263917, ENSG00000264066, ENSG00000264093, ENSG00000264845, ENSG00000264920, ENSG00000265298, ENSG00000265342, ENSG00000265453,
ENSG00000265469, ENSG00000266304, ENSG00000266904, ENSG00000266955, ENSG00000266959, ENSG00000267001, ENSG00000267002, ENSG00000267022, ENSG00000267110, ENSG00000267140, ENSG00000267144, ENSG00000267178, ENSG00000267179, ENSG00000267261, ENSG00000267278, ENSG00000267282, ENSG00000267334, ENSG00000267340, ENSG00000267348, ENSG00000267360, ENSG00000267375, ENSG00000267396, ENSG00000267415, ENSG00000267416, ENSG00000267422,
ENSG00000267432, ENSG00000267452, ENSG00000267477, ENSG00000267512, ENSG00000267582, ENSG00000267583, ENSG00000267591, ENSG00000267598, ENSG00000267658, ENSG00000267699, ENSG00000267737, ENSG00000267751, ENSG00000267986, ENSG00000268061, ENSG00000268133, ENSG00000268173, ENSG00000268186, ENSG00000268364, ENSG00000268400, ENSG00000268744, ENSG00000268750, ENSG00000268784, ENSG00000268858, ENSG00000268870, ENSG00000269021,
ENSG00000269026, ENSG00000269145, ENSG00000269403, ENSG00000269476, ENSG00000269514, ENSG00000269516, ENSG00000269533, ENSG00000269584, ENSG00000269590, ENSG00000269859, ENSG00000270024, ENSG00000270084, ENSG00000270287, ENSG00000270344, ENSG00000270367, ENSG00000270385, ENSG00000270435, ENSG00000270562, ENSG00000270604, ENSG00000270673, ENSG00000270699, ENSG00000270775, ENSG00000270876, ENSG00000270982, ENSG00000270993,
ENSG00000271040, ENSG00000271318, ENSG00000271343, ENSG00000271483, ENSG00000271698, ENSG00000271853, ENSG00000271880, ENSG00000271919, ENSG00000271991, ENSG00000272068, ENSG00000272145, ENSG00000272146, ENSG00000272192, ENSG00000272277, ENSG00000272523, ENSG00000272524, ENSG00000272556, ENSG00000272562, ENSG00000272617, ENSG00000272645, ENSG00000272663, ENSG00000272677, ENSG00000272721, ENSG00000272734, ENSG00000272869,
ENSG00000272921, ENSG00000273137, ENSG00000273189, ENSG00000273269, ENSG00000273272, ENSG00000273297, ENSG00000273345, ENSG00000273432, ENSG00000273654, ENSG00000273674, ENSG00000273701, ENSG00000273724, ENSG00000273782, ENSG00000274430, ENSG00000274547, ENSG00000274760, ENSG00000274836, ENSG00000275198, ENSG00000275294, ENSG00000275386, ENSG00000275395, ENSG00000275406, ENSG00000275634, ENSG00000275645, ENSG00000275693,
ENSG00000275784, ENSG00000276003, ENSG00000276302, ENSG00000276670, ENSG00000276678, ENSG00000276680, ENSG00000276784, ENSG00000276991, ENSG00000277108, ENSG00000277460, ENSG00000277466, ENSG00000277479, ENSG00000277602, ENSG00000277986, ENSG00000278013, ENSG00000278050, ENSG00000278144, ENSG00000278333, ENSG00000278382, ENSG00000278734, ENSG00000278773, ENSG00000278901, ENSG00000278928, ENSG00000278941, ENSG00000278945,
ENSG00000278952, ENSG00000278987, ENSG00000279030, ENSG00000279035, ENSG00000279040, ENSG00000279063, ENSG00000279065, ENSG00000279071, ENSG00000279114, ENSG00000279143, ENSG00000279164, ENSG00000279181, ENSG00000279183, ENSG00000279198, ENSG00000279229, ENSG00000279230, ENSG00000279259, ENSG00000279275, ENSG00000279283, ENSG00000279300, ENSG00000279306, ENSG00000279329, ENSG00000279348, ENSG00000279353, ENSG00000279362,
ENSG00000279365, ENSG00000279407, ENSG00000279409, ENSG00000279422, ENSG00000279423, ENSG00000279480, ENSG00000279539, ENSG00000279588, ENSG00000279590, ENSG00000279599, ENSG00000279673, ENSG00000279691, ENSG00000279767, ENSG00000279803, ENSG00000279809, ENSG00000279840, ENSG00000279850, ENSG00000279865, ENSG00000279886, ENSG00000279901, ENSG00000279988, ENSG00000280044, ENSG00000280046, ENSG00000280109, ENSG00000280113,
ENSG00000280158, ENSG00000280161, ENSG00000280177, ENSG00000280194, ENSG00000280212, ENSG00000280248, ENSG00000280255, ENSG00000280265, ENSG00000280277, ENSG00000280302, ENSG00000280303, ENSG00000280316, ENSG00000280396, ENSG00000280426, ENSG00000280431, ENSG00000280435, ENSG00000280440, ENSG00000280671, ENSG00000280734, ENSG00000280890, ENSG00000280893, ENSG00000280987, ENSG00000281126, ENSG00000281311, ENSG00000281808,
ENSG00000282100, ENSG00000282682, ENSG00000282827, ENSG00000282885, ENSG00000282996, ENSG00000283142, ENSG00000283234, ENSG00000283263, ENTPD1-AS1, ENTPD6, ENTR1, ENTREP2, ENY2, EOGT, EOLA2, EOLA2-DT, EPAS1, EPB41, EPB41L2, EPB41L4A, EPC2, EPCIP-AS1, EPHA2, EPHB3, EPHB4,
EPHB6, EPHX1, EPIC1, EPRS1, EPS15-AS1, EPS8L1, EPS8L3, ERAL1, ERAP1, ERBB2, ERBB3, ERC1, ERCC1, ERCC5, ERCC6, ERCC6L2, ERCC6L2-AS1, ERG28, ERGIC2, ERH, ERI2, ERLIN2, ERMN, ERN2, ERO1B,
ERVK3-1, ESAM, ESAM-AS1, ESD, ESF1, ESPL1, ESR2, ESYT2, ETF1, ETFDH, ETFRF1, ETV4, ETV6, EVA1A, EVA1C, EVI5, EVI5L, EVL, EVPL, EWSR1, EXD1, EXD2, EXO1, EXOC3L1, EXOC5,
EXOC6B, EXOC7, EXOSC4, EXOSC6, EXOSC8, EXPH5, EXTL3, EYA2, EYA3, EZH1, EZR, EZR-AS1, F11, F5, F8, FAAP20, FAAP24, FADD, FAF1, FAH, FAHD1, FAM107B, FAM110C, FAM114A1, FAM114A2,
FAM117A, FAM131A, FAM131B, FAM135A, FAM13B, FAM149B1, FAM149DP, FAM156A, FAM167A, FAM168A, FAM168B, FAM171B, FAM187A, FAM199X, FAM216A, FAM219B, FAM21EP, FAM222A-AS1, FAM222B, FAM227A, FAM228B, FAM229B, FAM230E, FAM241B, FAM32A,
FAM3D, FAM47E, FAM50B, FAM76A, FAM76B, FAM88B, FAM89A, FANCA, FANCD2, FANCD2OS, FANCG, FANCI, FANCM, FANK1, FANK1-AS1, FAR2, FAR2-AS1, FARP1, FARP2, FARS2, FARSA, FARSB, FASTKD2, FASTKD4, FASTKD5,
FBF1, FBXL12, FBXL14, FBXL19, FBXL20, FBXL5, FBXL9P, FBXO15, FBXO17, FBXO2, FBXO21, FBXO24, FBXO27, FBXO28, FBXO31, FBXO34, FBXO34-AS1, FBXO36, FBXO38, FBXO41, FBXO42, FBXO44, FBXO45, FBXO46, FBXO48,
FBXO5, FBXW5, FBXW7, FBXW9, FCF1, FCHO1, FCRL1, FDX2, FDXACB1, FDXR, FEM1A, FEM1B, FENDRR, FER, FER1L4, FER1L5, FERRY3, FES, FEZ2, FGD5-AS1, FGD6, FGF1, FGF23, FGF6, FGF8,
FGFBP2, FGFR1, FGFR1OP2, FGFR2, FGGY, FGL1, FHAD1, FHL1P1, FIBCD1, FIG4, FIRRE, FIRRM, FKBP10, FKBP14, FKBP15, FKBP1B, FKBP2, FKBP3, FKBP5, FKBP8, FKBPL, FKRP, FLAD1, FLCN, FLII,
FLJ33534, FLNB, FLNC, FLNC-AS1, FLRT3, FLT3LG, FLVCR1, FLVCR2, FMC1, FMC1-LUC7L2, FMNL3, FMO4, FMO5, FNDC3A, FNTA, FNTB, FO704657.1, FOS, FOSB, FOSL1, FOSL2, FOSL2-AS1, FOXA1, FOXH1, FOXK1,
FOXK2, FOXL1, FOXM1, FOXN3, FOXP1, FOXQ1, FP325332.1, FPGS, FRA10AC1, FRAS1, FRG1HP, FRK, FRMD3, FRMD4B, FRMD5, FSD1, FSD2, FTO, FTSJ1, FTSJ3, FUBP3, FUS, FUZ, FXN, FXR1,
FYCO1, FYN, FYRD1, FYTTD1, FZD2, FZD3, FZD6, G2E3, G3BP1, G3BP2, G6PC3, GAA, GABARAP, GABARAPL1, GABBR1, GABBR2, GABPA, GABPB1, GABPB2, GAD1, GADD45A, GADD45B, GADD45GIP1, GAK, GALE,
GALK2, GALM, GALNS, GALNT12, GALNT15, GALNT4, GALT, GAMT, GAN, GANC, GAPDH, GAPDHP22, GAPLINC, GAPVD1, GAR1, GAR1-DT, GARIN1B, GARIN2, GARIN5A, GARRE1, GARS1, GAS2, GAS2L3, GAS5, GAS6,
GAS7, GASK1A, GATA4, GATAD1, GATAD2A, GATAD2B, GATB, GATC, GATM, GBA1, GBA1LP, GBP2, GBP3, GCA, GCAT, GCDH, GCLC, GCNT1, GCSH, GDA, GDAP1, GDF15, GDF9, GDI2, GDPD5,
GEMIN6, GEMIN8, GEN1, GET1, GET3, GFI1, GFI1B, GFM2, GFOD2, GFPT2, GFY, GGA1, GGA3, GGCT, GGCX, GGN, GH1, GHITM, GHRLOS, GID8, GIGYF2, GIHCG, GIN1, GINM1, GINS1,
GINS3, GINS4, GIPC1, GIPR, GJA3, GJB6, GKN1, GLA, GLB1, GLCE, GLE1, GLG1, GLI1, GLI2, GLI4, GLIPR1L1, GLIS2, GLMN, GLMP, GLO1, GLOD4, GLOD5, GLRA2, GLRX, GLTC1,
GLTP, GLUD1P2, GLUD1P3, GLUL, GLYATL1-AS1, GM2A, GMCL1, GMFG, GMPPA, GNA12, GNA13, GNAI1, GNAI2, GNAI3, GNAS, GNAT2, GNB1L, GNB2, GNG12-AS1, GNL1, GNL3, GNL3L, GNPDA2, GNPNAT1, GOLGA3,
GOLGA5, GOLGB1, GOLM1, GOLM2, GOLPH3L, GOLT1B, GON4L, GON7, GOPC, GORASP1, GORASP2, GOSR2, GOT2, GPAA1, GPALPP1, GPAM, GPANK1, GPAT4, GPATCH2, GPATCH2L, GPATCH3, GPATCH4, GPBP1, GPBP1L1, GPER1,
GPHA2, GPI, GPKOW, GPN1, GPN2, GPN3, GPR132, GPR137B, GPR137C, GPR155, GPR156, GPR161, GPR17, GPR79P, GPRC5B, GPS2, GPT2, GPX4, GRAMD1A, GRAMD1B, GRAMD1C, GRAMD2A, GRB2, GRHL2, GRHL3,
GRIA1, GRID1, GRIN2A, GRIP2, GRIPAP1, GRK5, GRK6, GRN, GRPEL1, GRPEL2, GRWD1, GS1-24F4.2, GSAP, GSDMB, GSE1, GSK3A, GSPT1, GSR, GSTA2, GSTA4, GSTA9P, GSTCD, GSTM4, GSTO2, GSTP1,
GTF2A1, GTF2A1-AS1, GTF2B, GTF2E2, GTF2F1, GTF2H1, GTF2H2C, GTF2H3, GTF2H4, GTF2IP12, GTF2IRD1P1, GTF3C1, GTF3C2, GTF3C2-AS2, GTF3C3, GTPBP1, GTPBP2, GTPBP3, GTSE1-DT, GUCY1B2, GUCY2GP, GUF1, GUK1, GULP1, GUSB,
GYG1, GYS1, H2AC11, H2AC12, H2AC13, H2AC14, H2AC15, H2AC20, H2AC21, H2AC25, H2AC4, H2AC6, H2AX, H2AZ2, H2AZ2-DT, H2BC11, H2BC12, H2BC13, H2BC14, H2BC15, H2BC17, H2BC21, H2BC26, H2BC27P, H3-3A,
H3-3B, H3C1, H3C12, H3C9P, H3P29, H3P32, H3P41, H3P9, H4C11, H4C16, H4C3, H4C4, HAAO, HABP4, HACD1, HACD2, HACD3, HACL1, HADH, HAGH, HARBI1, HASPIN, HAT1, HAUS1, HAUS5,
HAUS5-DT, HAUS6, HAUS8, HAX1, HBE1, HBG2, HBP1, HCFC1R1, HCG15, HCG18, HCG20, HCG27, HCG9, HCN3, HCP5, HDAC1, HDAC4, HDAC5, HDAC7, HDGF, HDGFL2, HDLBP, HEATR1, HEATR3, HEATR5A,
HEATR5A-DT, HECA, HECTD3, HECW1, HEIH, HELQ, HEMK1, HEPACAM, HERC5, HERPUD1, HES4, HEXA, HEXA-AS1, HEXIM1, HEXIM2, HGH1, HGS, HIBADH, HIBCH, HID1, HID1-AS1, HIF1AN, HIKESHI, HINT1, HINT3,
HIP1R, HIRIP3, HIST1H3B, HJURP, HK2, HLA-C, HLA-DMA, HLA-DMB, HLA-DQB1, HLA-E, HLF, HM13, HM13-IT1, HMBS, HMCES, HMG20A, HMGA1, HMGB1, HMGB2, HMGCR, HMGCS1, HMGN1, HMGN1P33, HMGXB3, HMOX1,
HMOX2, HNRNPA1, HNRNPA3, HNRNPC, HNRNPD, HNRNPH2, HNRNPH3, HNRNPL, HNRNPLP1, HNRNPMP2, HNRNPR, HNRNPU, HNRNPUL1, HOMER1, HOMER2, HOXA10, HOXA6, HOXA9, HOXB-AS3, HOXB3, HOXB7, HOXC-AS1, HOXC13, HOXC5, HOXC9,
HP1BP3, HPS3, HPS5, HRCT1, HRK, HROB, HS1BP3, HSBP1, HSBP1L1, HSCB, HSD11B1L, HSD17B12, HSD17B14, HSD17B3-AS1, HSD17B6, HSD3B7, HSF1, HSH2D, HSP90AB1, HSP90B1, HSPA13, HSPA1A, HSPA1B, HSPA2, HSPA2-AS1,
HSPA4, HSPA4L, HSPA5, HSPA5-DT, HSPA6, HSPA8, HSPB1, HSPB6, HSPB8, HSPBAP1, HSPBP1, HTATIP2, HTD2, HTR7, HTRA2, HYAL2, HYCC2, HYKK, HYOU1, IARS1, IBA57, IBA57-DT, IBTK, ICAM1, ICE1,
ICMT, ICMT-DT, ID2, ID2-AS1, IDH1, IDI1, IDO1, IDUA, IER3, IER5, IER5L, IFI27L2, IFI30, IFI35, IFI6, IFITM9P, IFRD1, IFT122, IFT172, IFT20, IFT27, IFT38, IFT46, IFT52, IFT56,
IFT74, IFT80, IFT88, IFTAP, IGBP1, IGF1R, IGF2, IGF2BP2, IGF2BP3, IGFBP2, IGFBP3, IGFL3, IGFL4, IGFLR1, IGLV3-10, IGLV3-19, IGLV3-32, IGLV3-9, IGLV4-69, IGLV9-49, IGLVV-66, IKBKB, IKBKB-DT, IKZF2, IKZF4,
IKZF5, IL10RB, IL11RA, IL12B, IL17RD, IL17RE, IL19, IL1R1, IL1R1-AS1, IL1RN, IL20, IL21R, IL21R-AS1, IL31RA, IL34, IL4R, IL5, IL5RA, IL6R, IL6R-AS1, ILDR1, ILF2, ILF3, ILF3-DT, ILK,
ILRUN, ILRUN-AS1, IMMP1L, IMMT, IMP3, IMP4, IMPA2, IMPDH1, INAFM1, INAVA, ING1, ING3, ING4, ING5, INKA1, INKA2, INO80, INO80B, INO80B-WBP1, INO80C, INO80E, INPP4A, INPP4B, INPP5B, INPP5J,
INPP5K, INSIG1, INSYN2B, INTS12, INTS14, INTS2, INTS4, INTS5, INTS6-AS1, INTS6L, INTS6L-AS1, INTS7, INTS8, INTU, IP6K1, IPCEF1, IPO11, IPO13, IPO4, IPO8, IQANK1, IQCH, IQGAP3, IRAG1, IRAG1-AS1,
IRAK1BP1, IRF2BP2, IRF6, IRGQ, ISCA1, ISG15, ISG20, ISG20L2, ISL2, ISLR2, IST1, ITFG2, ITGA1, ITGA3, ITGA5, ITGA7, ITGA9, ITGAE, ITGAL, ITGAX, ITGB1, ITGB1-DT, ITGB1BP1, ITGB3BP, ITGB4,
ITGB5, ITGB8, ITGB8-AS1, ITIH2, ITIH3, ITIH4, ITPA, ITPK1, ITPK1-AS1, ITPKB-IT1, ITPR1, ITPR1-DT, ITPRIP, ITSN1, IWS1, IZUMO1R, JADE2, JAG1, JCAD, JKAMP, JMJD1C, JMJD6, JOSD1, JOSD2, JPX,
JRK, JUND, KAAG1, KANSL1, KANSL3, KARS1, KAT5, KAT6B, KAT7, KAT8, KATNA1, KATNB1, KATNBL1, KATNIP, KAZALD1, KBTBD2, KBTBD3, KBTBD4, KBTBD6, KBTBD6-DT, KCNA10, KCNAB2, KCNE1, KCNE2, KCNG2,
KCNIP2, KCNIP2-AS1, KCNJ1, KCNJ12, KCNJ9, KCNK1, KCNK5, KCNK7, KCNN4, KCNQ2, KCP, KCTD1, KCTD14, KCTD2, KCTD5, KCTD9, KDELR1, KDM2A, KDM3A, KDM4A, KDM4D, KDM5A, KDM5C, KDM8, KDR,
KEAP1, KHDC4, KHDRBS3, KHNYN, KHSRP, KIAA0040, KIAA0319L, KIAA0513, KIAA0586, KIAA0753, KIAA0825, KIAA0930, KIAA1143, KIAA1671, KIAA1755, KIAA2012-AS1, KICS2, KIF11, KIF15, KIF18A, KIF18B, KIF1B, KIF20B, KIF22, KIF23,
KIF23-AS1, KIF27, KIF2C, KIF9, KIFBP, KIFC3, KIZ, KLC1, KLC2, KLC3, KLC4, KLF15, KLF5, KLF8, KLHDC3, KLHDC9, KLHL11, KLHL12, KLHL18, KLHL20, KLHL24, KLHL25, KLHL28, KLHL3, KLHL7,
KLK1, KLK10, KLK13, KLK2, KLK6, KLK8, KLKP1, KMT2A, KMT2B, KMT2D, KMT2E, KMT5A, KMT5C, KNL1, KNSTRN, KNTC1, KPNA2, KPNA3, KPNA4, KPNA6, KPNB1, KPTN, KREMEN1, KREMEN2, KRR1,
KRT15, KRT16, KRT2, KRT31, KRT39, KRT7, KRT77, KRT8, KRT80, KRT87P, KRTAP12-2, KRTAP2-3, KRTAP2-4, KRTAP5-4, KRTAP9-8, KRTCAP2, KSR1, KTI12, KTN1, KXD1, L3HYPDH, L3MBTL1, L3MBTL2, LACTB2, LAIR1,
LAMA3, LAMB3, LAMC1, LAMC2, LAMP1, LAMTOR1, LAMTOR2, LAMTOR4, LAMTOR5, LAMTOR5-AS1, LANCL1, LAP3, LAPTM4A, LAPTM4B, LARP4, LARP7, LARS1, LARS2, LATS2, LBHD1, LBX1-AS1, LCE1E, LCEP2, LCORL, LCP2,
LDAF1, LDAH, LDB1, LDLR, LDLRAD3, LEF1, LEKR1, LEMD2, LENG1, LENG8, LENG8-AS1, LENG9, LEO1, LEP, LERFS, LETMD1, LGALS1, LGALS3BP, LGI3, LGI4, LHFPL2, LIAS, LIG4, LIMA1, LIMCH1,
LIMD1, LIMK1, LIMS1, LIMS2, LIN54, LIN7B, LINC-PINT, LINC00114, LINC00174, LINC00242, LINC00327, LINC00339, LINC00347, LINC00460, LINC00501, LINC00520, LINC00538, LINC00540, LINC00581, LINC00602, LINC00609, LINC00616, LINC00629, LINC00639, LINC00662,
LINC00839, LINC00852, LINC00853, LINC00868, LINC00896, LINC00898, LINC00910, LINC00917, LINC00926, LINC00940, LINC00941, LINC01011, LINC01012, LINC01013, LINC01095, LINC01115, LINC01126, LINC01132, LINC01251, LINC01275, LINC01278, LINC01315, LINC01359, LINC01409, LINC01411,
LINC01482, LINC01485, LINC01503, LINC01508, LINC01553, LINC01559, LINC01565, LINC01569, LINC01572, LINC01581, LINC01609, LINC01613, LINC01619, LINC01623, LINC01635, LINC01654, LINC01778, LINC01806, LINC01833, LINC01837, LINC01849, LINC01895, LINC01909, LINC01963, LINC02022,
LINC02026, LINC02166, LINC02172, LINC02191, LINC02213, LINC02236, LINC02260, LINC02366, LINC02372, LINC02410, LINC02449, LINC02458, LINC02482, LINC02522, LINC02525, LINC02547, LINC02608, LINC02615, LINC02617, LINC02642, LINC02662, LINC02709, LINC02723, LINC02733, LINC02739,
LINC02742, LINC02749, LINC02753, LINC02762, LINC02800, LINC02873, LINC02880, LINC02944, LINC02984, LINC02985, LINC02987, LINC03011, LINC03036, LINC03042, LINC03146, LINC03209, LINGO1, LINS1, LIPE, LITAF, LITATS1, LIX1, LMAN2, LMAN2L, LMBR1,
LMBR1L, LMBRD1, LMNA, LMNB2, LMO1, LMO4, LNP1, LOC100130612, LOC100288590, LOC100288637, LOC100419713, LOC100422633, LOC100505774, LOC100506474, LOC100507250, LOC100652758, LOC100996437, LOC100996660, LOC101926908, LOC101927018, LOC101927143, LOC101927344, LOC101927495, LOC101927557, LOC101927572,
LOC101928053, LOC101928965, LOC101929488, LOC101929566, LOC101929609, LOC102723838, LOC105274304, LOC105369147, LOC105370024, LOC105370061, LOC105370532, LOC105371083, LOC105371129, LOC105371773, LOC105372165, LOC105372295, LOC105372480, LOC105372988, LOC105372990, LOC105373496, LOC105373525, LOC105373888, LOC105374088, LOC105376174, LOC105377329,
LOC105378482, LOC107984643, LOC107984948, LOC107985380, LOC107986281, LOC107987142, LOC122526780, LOC124900192, LOC124900256, LOC124900275, LOC124900339, LOC124900372, LOC124900411, LOC124900430, LOC124901355, LOC124901508, LOC124901619, LOC124902629, LOC124902860, LOC124903031, LOC124903667, LOC124903670, LOC124903956, LOC124904039, LOC124904154,
LOC124904522, LOC124904542, LOC124904546, LOC124904642, LOC124904686, LOC124904778, LOC124904890, LOC124904965, LOC124905134, LOC124909376, LOC127814295, LOC388282, LOC389602, LOC390846, LOC391674, LOC613206, LOC730098, LOC93429, LONP2, LONRF1, LOXHD1, LOXL1-AS1, LOXL3, LPAR2, LPCAT4,
LPIN1, LPP-AS2, LRCH4, LRIF1, LRIG1, LRMDA, LRP10, LRP3, LRP4, LRP4-AS1, LRP6, LRR1, LRRC1, LRRC15, LRRC23, LRRC40, LRRC41, LRRC46, LRRC47, LRRC49, LRRC4C, LRRC51, LRRC59, LRRC73, LRRC8A,
LRRCC1, LRRFIP1, LRRN2, LRSAM1, LRWD1, LSM10, LSM11, LSM14A, LSM14B, LSM6, LSP1, LSR, LTA4H, LTAP1, LTB4R2, LTBP1, LTBP2, LTBP3, LTBP4, LTBR, LTK, LTN1, LTO1, LUC7L2, LUC7L3,
LUCAT1, LY6G5C, LYPD2, LYPD5, LYPD6, LYPD6B, LYRM1, LYRM4, LYSMD1, LYSMD3, LZIC, LZTFL1, LZTR1, MACROD1, MAD1L1, MAD2L1BP, MADD, MADD-AS1, MAEA, MAF1, MAFB, MAGOH, MAGOH-DT, MAGOHB, MAGT1,
MAIP1, MAK16, MALAT1, MALL, MALSU1, MALT1, MAMSTR, MAN1A1, MAN1A2, MAN2C1, MANBAL, MAP1LC3A, MAP1LC3B, MAP1LC3B2, MAP2K2, MAP2K3, MAP2K5, MAP3K11, MAP3K12, MAP3K6, MAP3K7, MAP3K8, MAP3K9, MAP3K9-DT, MAP4,
MAP4K1, MAP4K3, MAP4K3-DT, MAP4K5, MAPK14, MAPK1IP1L, MAPK8IP3, MAPKAP1, MAPKAPK3, MAPKAPK5, MAPKAPK5-AS1, MAPKBP1, MAPRE2, MAPRE3, MARCHF9, MARCKS, MARF1, MARK3, MARS1, MARVELD2, MASCRNA, MAST2, MAST4, MASTL, MAT1A,
MAT2A, MAT2B, MATN1, MATR3, MAU2, MAVS, MAX, MBD1, MBD4, MBD6, MBIP, MBL1P, MBLAC1, MBP, MBTD1, MBTPS1, MBTPS2, MC5R, MCC, MCEE, MCFD2, MCIDAS, MCM10, MCM3, MCM4,
MCM7, MCM8, MCM9, MCMBP, MCOLN1, MCRIP1, MCRS1, MCTS1, MDC1, MDH1B, MDM2, MDM4, MEA1, MEAK7, MECOM, MECP2, MECR, MED1, MED10, MED11, MED13, MED16, MED18, MED20, MED22,
MED24, MED25, MED27, MED29, MED30, MED4, MED8, MEF2A, MEG3, MEGF11, MEI1, MEMO1, MEPCE, Metazoa_SRP, METRNL, METTL1, METTL13, METTL15, METTL16, METTL18, METTL25, METTL25B, METTL27, METTL2B, METTL3,
METTL4, METTL6, MFAP1, MFAP2, MFAP3, MFF, MFF-DT, MFGE8, MFN1, MFN2, MFSD1, MGAT1, MGAT2, MGAT5B, MGLL, MGME1, MGRN1, MGST1, MGST3, MIA3, MIAT, MIATNB, MIB2, MICA, MICAL2,
MICALL1, MICB, MICOS13, MICU2, MIDEAS, MIDN, MIEF1, MIEN1, MIF4GD, MIGA1, MIGA2, MINCR, MINDY2, MINDY2-DT, MINPP1, MIPEPP3, MIR100HG, MIR106B, MIR122HG, MIR1260B, MIR1283-1, MIR1322, MIR145, MIR151B, MIR1915,
MIR1915HG, MIR193BHG, MIR2113HG, MIR22HG, MIR25, MIR3124, MIR3143, MIR3160-2, MIR3165, MIR3181, MIR3189, MIR3192, MIR3199-2, MIR320A, MIR323B, MIR3667HG, MIR3681HG, MIR3684, MIR3907, MIR3912, MIR3928, MIR4258, MIR4259, MIR4276, MIR4320,
MIR4420, MIR4453HG, MIR4482, MIR4484, MIR4506, MIR4519, MIR4521, MIR4525, MIR4638, MIR4695, MIR4727, MIR4734, MIR4754, MIR4757, MIR4767, MIR4999, MIR5002, MIR5087, MIR5188, MIR518A2, MIR548AL, MIR548AQ, MIR548AW, MIR548Z, MIR5689HG,
MIR587, MIR6068, MIR6075, MIR625, MIR6740, MIR6745, MIR6775, MIR6781, MIR6782, MIR6796, MIR6828, MIR6853, MIR6876, MIR6879, MIR7-3, MIR7-3HG, MIR7157, MIR759, MIR762HG, MIR7974, MIR924HG, MIR93, MIR99B, MIRLET7E, MIS12,
MIS18A, MIS18BP1, MISFA, MISO1, MISP, MITD1, MKKS, MKLN1-AS, MKNK2, MKRN3, MLEC, MLF1, MLF1-DT, MLKL, MLLT10, MLX, MLXIP, MLYCD, MMACHC, MMADHC, MME, MMP15, MMP2, MMRN2, MMS19,
MMS22L, MMUT, MNT, MOB1A, MOGS, MON1B, MORC2, MORF4L1, MORF4L2, MORN1, MORN4, MORN5, MOSPD3, MOV10, MPC2, MPHOSPH10, MPHOSPH8, MPHOSPH9, MPI, MPLKIP, MPO, MPP2, MPP3, MPV17, MPV17L2,
MPZ, MPZL1, MRAP, MRE11, MRFAP1, MRFAP1L2, MRM2, MRM3, MRNIP-DT, MRO, MROH6, MROH8, MRPL1, MRPL11, MRPL12, MRPL15, MRPL16, MRPL18, MRPL19, MRPL2, MRPL20-AS1, MRPL24, MRPL3, MRPL30, MRPL33,
MRPL34, MRPL35, MRPL37, MRPL39, MRPL41, MRPL42, MRPL43, MRPL44, MRPL45, MRPL47, MRPL48, MRPL50, MRPL52, MRPL54, MRPL55, MRPL58, MRPL9, MRPS10, MRPS11, MRPS12, MRPS14, MRPS17, MRPS18A, MRPS18C, MRPS21,
MRPS22, MRPS25, MRPS27, MRPS28, MRPS30, MRPS30-DT, MRPS34, MRPS35, MRPS7, MRPS9-AS1, MRS2, MRTFA, MRTFB, MSANTD1, MSANTD3, MSANTD4, MSC-AS1, MSI2, MSL1, MSL2, MSL3P1, MST1R, MSX1, MSX2, MT1E,
MT1X, MT2A, MTA2, MTATP6P26, MTCP1, MTCYBP11, MTERF1, MTERF4, MTF2, MTFR1L, MTFR2, MTHFD1, MTHFD1L, MTHFD2, MTLN, MTMR11, MTMR12, MTMR4, MTMR8, MTNAP1, MTOR, MTR, MTRES1, MTREX, MTRFR,
MTTP, MTURN, MTUS1, MUC1, MUC20, MUL1, MUTYH, MVB12B, MVD, MVK, MVP, MXD1, MXD3, MXI1, MXRA7, MYADML2, MYBBP1A, MYCBP, MYCBP2, MYCBPAP, MYCN, MYD88, MYEOV, MYH10, MYH9,
MYL11, MYL12A, MYL2, MYL6, MYL6B-AS1, MYNN, MYO15B, MYO18A, MYO19, MYO1A, MYO1C, MYO1D, MYO1E, MYO1H, MYO3B-AS1, MYO5B, MYO9A, MYO9B, MYOM1, MYOM2, MYOM3, MYRF, MYSM1, MZF1, MZT2B,
N4BP2, NAA20, NAA25, NAA30, NAA35, NAA38, NAA60, NABP1, NABP2, NACA, NADK2, NADSYN1, NAGK, NAGPA, NAGS, NAIF1, NALCN-AS1, NAMPT, NANS, NAPA, NAPEPLD, NAPG, NAPRT, NAPSA, NARF,
NARF-AS2, NARS1, NARS2, NASP, NAT10, NAT9, NATD1, NAV2, NBAS, NBEAL1, NBEAL2, NBN, NBPF19, NBR1, NBR2, NCALD, NCAN, NCAPG, NCAPGP2, NCBP1, NCBP2L, NCDN, NCEH1, NCKIPSD, NCLN,
NCMAP, NCOA3, NCOA7, NCOR2, NDC1, NDC80, NDFIP1, NDRG1, NDRG3, NDRG4, NDST1, NDST3, NDUFA1, NDUFA12, NDUFA5, NDUFA6, NDUFA6-DT, NDUFA9, NDUFAB1, NDUFAF1, NDUFAF4, NDUFAF5, NDUFAF8, NDUFB11, NDUFB3,
NDUFB5, NDUFB9, NDUFC1, NDUFC2, NDUFC2-KCTD14, NDUFS1, NDUFS2, NDUFS3, NDUFS4, NDUFS5, NDUFS6, NDUFS8, NDUFV1, NDUFV1-DT, NEAT1, NECAP1, NECTIN2, NEDD1, NEDD4L, NEIL1, NEK2, NEK2-DT, NEK4, NEK6, NEK8,
NELFA, NELFCD, NELFE, NEMF, NEMP1, NES, NEU3, NEURL1, NEURL1-AS1, NEURL2, NEURL4, NF2, NFATC2IP, NFATC4, NFE2L1, NFE2L2, NFIA, NFKB2, NFKBIB, NFKBIL1, NFKBIZ, NFX1, NFXL1, NFYC, NGDN
